# cysteine-type exopeptidase activity

Organism: Pseudomonas aeruginosa PAO1
Source: Gene Ontology annotations
Aspect: molecular function
Evidence codes: IEA electronic annotation

Catalysis of the hydrolysis of C- or N-terminal peptide bonds in a polypeptide chain by a mechanism in which the sulfhydryl group of a cysteine residue at the active center acts as a nucleophile.

Genes annotated directly (1):
- PA4677 (hypothetical protein): enables, IEA

Identifier: GO:0070004
Parent terms: is a cysteine-type peptidase activity; is a exopeptidase activity
